Organism: Homo sapiens
Source: Harmonizome dataset Pathway Commons Protein-Protein Interactions
Set type: interacting protein
Association: protein-protein associations from low-throughput or high-throughput protein-protein interaction data
Measurement: association by data aggregation

Genes (370):
AKT1, AGPS, ARHGAP1, PKM, RABL6, WASHC3, RALA, SNAPIN, PDS5A, ADAP1, CDCP1, CD19, RPN1, HLA-H, DRG1, LPCAT2, TOMM34, DYNC1I2, SGPL1, MSN, ERAP1, PRKCA, RAB7A, CST4, CYFIP1,
TSPAN9, ETHE1, MYL6, RACK1, PFKL, GET3, RHEB, KIF5B, PIK3CA, CNOT9, PKN2, SRP72, AHNAK, TLN1, PRKCD, RPRD1B, LLGL2, NAA15, REPS1, UBE2N, PLEC, IFIT5, HSDL2, TSPAN14, CLTC,
PIK3R1, RAB12, LDHA, SLC25A1, CDC42BPB, SLC25A5, RAB5B, EPB41L1, PCSK5, CANX, SEC22B, FAR2, DNM2, LAMA5, PRRC1, RHOB, LAMB1, CD36, SDCBP, HADHB, SRP68, CUL3, SLC2A3, TPD52L2, TOMM70,
UCK2, STARD10, COPB1, STXBP5, MAPRE1, TMEM109, MX1, SSRP1, ITGB4, CTNNA1, KRAS, NACA, SCCPDH, CDC42, ARHGAP8, WASHC4, CDH1, ILF3, EHD4, ANXA11, CD9, WASHC2C, MYO1A, UBQLN2, SRPK1,
PLS1, PDZD8, HADHA, BSG, STX3, SNX2, SPTBN1, CTNND1, LAMC1, CALM1, IQGAP1, RDX, PTTG1IP, ARF3, FLNB, CPT1A, GNPAT, TMOD2, PDIA6, CD63, PTGFRN, NIPSNAP2, ARHGEF10L, ARF1, BZW1,
TMOD3, TTC39B, ENO1, ADD3, GAPDH, RHOG, RANBP1, ARF4, FDFT1, ACADVL, CD46, MAP4, TSPAN4, ATP1A1, CD44, HRAS, ADD1, MYO1D, CLTA, LBR, ACTB, RAB5C, PIP, DYNC1LI1, RPSA,
FNTA, ADAM10, UBC, EGF, MME, SAR1A, PHGDH, LGALS3, RSU1, CAMK2G, CFL1, CD151, PHB1, ACTN4, DYNC1H1, RPN2, CSTA, BIN1, CDK1, ARF6, FLNA, TPM3, TMEM33, GIPC1, FYN,
PPP1CA, EIF3M, SEPTIN11, TSPAN8, CSK, EPB41L2, SLC25A11, PLEK2, PTGES2, LRPPRC, GRB2, EHD1, NUDT4, POTEE, ITGAV, GPA33, ITGA2, GET4, HLA-A, PHLDB1, SLC44A1, RHOC, AP3S1, CTNNB1, ACTG1,
RAB15, PLLP, IQGAP2, MYH9, RAB8A, ALDH1B1, ADAM9, RAB11A, RALB, EGFR, DUSP23, SLC25A24, PDIA3, ZC3H15, ITGA3, RANGAP1, ACTN1, VTA1, ARCN1, MYH14, RRAS, SLC2A1, COL17A1, HLA-DRB1, IPO7,
ITGB5, TFRC, PRKDC, CHMP4B, CD81, IGF2BP2, SLC1A5, PXN, FCHO2, SEPTIN7, SQOR, MAGED2, CLDN3, RAB14, AP1B1, NSDHL, B3GAT3, RAN, CNN2, SPTAN1, NTPCR, ACBD5, SEPTIN9, G6PD, PITPNB,
PTPN9, SLC2A14, BZW2, CYTH2, MYL12A, SHC1, PGAM1, PLXNB2, SRP9, CSE1L, IWS1, SLC7A1, FEN1, SAMHD1, MCAM, AP2A2, ANXA6, ECPAS, MYL6B, VPS4B, COBLL1, SNX5, RAC2, AIP, CASP7,
IGLL1, DSTN, APP, COPA, CAND1, MAPK1, PDCD10, TBC1D4, PIGS, SRP14, RAB1A, ATP1B3, ITGB1, GCN1, SYNGR2, VSNL1, BPNT1, ARL1, IGSF8, TAGLN2, GALK1, NPM1, NSF, FANCI, VPS51,
TRIM28, ARF5, SLC25A3, COPZ1, CAPZA1, FLNC, HSD17B4, HLA-B, LAMP1, AP3D1, PFKP, DAAM1, ACSL3, XPO1, CPNE1, LRRC59, EML4, RAB21, MUC13, AGR2, SRP54, KPNB1, DTYMK, TRAPPC3, XPO7,
TPD52, ARHGEF7, ESYT1, LRRC57, ANXA1, EZR, SCP2, CLIC1, CHMP2A, CYTH1, COPB2, ABO, HNF4A, SARNP, LAMB2, LGALS4, DIAPH1, CYTH3, CD82, PLCB3, MYO1E, ACP1, RAC1, G3BP1, MARCKSL1,
DYNC1LI2, MOGS, AP2B1, RABIF, EPCAM, SLK, SFXN1, LRRFIP1, ACSL5, NIPSNAP1, RAB6A, PHACTR4, MYO18A, SEPTIN2, FASN, RPS6KB1, MIF, CAPZB, SLC3A2, ANXA2

Set: ITGA6
integrin, alpha 6. The ITGA6 protein product is the integrin alpha chain alpha 6. Integrins are integral cell-surface proteins composed of an alpha chain and a beta chain. A given chain may combine with multiple partners resulting in different integrins. For example, alpha 6 may combine with beta 4 in the integrin referred to as TSP180, or with beta 1 in the integrin VLA-6. Integrins are known to participate in cell adhesion as well as cell-surface mediated signalling. Two transcript variants encoding different isoforms have been found for this gene. [provided by RefSeq, Jul 2008] (NCBI Entrez Gene Database, 3655)
Link: http://www.ncbi.nlm.nih.gov/gene/3655
